leukemia inhibitory factor signaling pathway
Xenopus tropicalis, Gene Ontology annotations

The series of molecular signals initiated by the binding of a leukemia inhibitory factor to its receptor on the surface of a target cell, and ending with the regulation of a downstream cellular process, e.g. transcription.

Identifier: GO:0048861
Synonyms: leukemia inhibitory factor signalling pathway
Parent terms: is a enzyme-linked receptor protein signaling pathway
Aspect: biological process
Evidence codes: IBA biological aspect of ancestor

Genes annotated directly (1):
- lif (LIF, interleukin 6 family cytokine): involved in, IBA
